Mycoplana ramosa: curated Gene Ontology annotations
Source: UniProt-GOA
Evidence codes: EXP inferred from experiment

acetylputrescine deacetylase activity (molecular function, GO:0047609)
- aphA (Acetylpolyamine amidohydrolase): enables, EXP PMID:3207420; enables, EXP PMID:8824626

acetylspermidine deacetylase activity (molecular function, GO:0047611)
- aphA: enables, EXP PMID:3207420; enables, EXP PMID:8824626
